MYOBLAST
Homo sapiens, Enrichr library ARCHS4 Tissues

Set type: genes most highly and specifically expressed in a cell line or tissue across uniformly processed public RNA-seq samples
Resource: http://amp.pharm.mssm.edu/archs4

Genes (2316):
A1BG, A2ML1, AAMDC, ABCA17P, ABCA8, ABCA9, ABCC3, ABCE1, ABCF2, ABI3BP, ABL2, ABLIM3, ACAA2, ACAN, ACAT2, ACER1, ACOT7, ACOT9, ACOXL, ACP7, ACSL3, ACSL4, ACSM2A, ACSM2B, ACSM6,
ACTA1, ACTA2, ACTB, ACTBP2, ACTC1, ACTG1, ACTG1P20, ACTG1P9, ACTN1, ACTR10, ADAM12, ADAM17, ADAM19, ADAM20, ADAM32, ADAM3A, ADAM5, ADAM9, ADAMTS1, ADAMTS12, ADAMTS2, ADAMTS4, ADAMTS5, ADAMTS6, ADAMTS7P4,
ADAMTSL1, ADARB1, ADGRA3, ADGRF1, ADGRL4, ADH4, ADIRF, ADK, ADPRM, ADRB3, AEBP2, AFAP1, AFMID, AGPS, AGXT, AHNAK, AHNAK2, AIMP1, AIMP2, AIRE, AJUBA, AK1, AK5, AKAP12, AKR1B1,
AKR1B10P2, AKR1B15, AKR1D1, AKR7L, ALCAM, ALDH1A1, ALDH1B1, ALDH1L2, ALDOA, ALG11, ALG14, ALG5, ALPK1, ALPK2, ALS2, ALYREF, AMD1P4, AMIGO2, AMN1, AMOTL1, AMOTL2, AMY1A, AMY1B, ANAPC11, ANAPC15,
ANGPT4, ANKLE1, ANKRD1, ANKRD10, ANKRD28, ANKRD36BP1, ANKRD40, ANKRD45, ANKUB1, ANP32E, ANTXR1, ANXA1, ANXA13, ANXA2, ANXA2P1, ANXA2P2, ANXA5, AOX1, AP3B1, AP3B2, AP3S1, AP5S1, APBB2, APELA, APOA2,
APOBEC3C, APOC1P1, APOL2, APOOL, ARB2A, ARF4, ARF6, ARFGAP3, ARGFXP2, ARHGAP1, ARHGAP10, ARHGAP18, ARHGAP23, ARHGAP24, ARHGAP28, ARHGAP29, ARHGEF10, ARHGEF28, ARID2, ARID5B, ARL1, ARL3, ARL4A, ARMCX2, ARPC1A,
ARPC4, ARPP21, ARSB, ARSG, ARSJ, ASAH2B, ASAP1, ASAP2, ASAP3, ASB18, ASB4, ASB5, ASCC1, ASIC4, ASNS, ASPA, ASPH, ASS1, ASZ1, ATG12, ATL3, ATOX1, ATP10D, ATP2B1, ATP5MC1,
ATP5MK, ATP5PB, ATP5PBP1, ATP6V0D2, ATP6V0E1, ATP6V1D, ATP8A2P3, ATP8B1, ATP8B3, ATRX, AXL, AZI2, B3GALNT1P1, B3GALT1, B3GALT2, B4GALT1, B4GALT4, BACE1, BACE2, BACH1, BAG2, BAG3, BAG4, BANF1, BBIP1,
BBX, BCAP29, BCAR3, BCAT1, BCL10, BDH2, BET1, BEX3, BFAR, BHMT2, BICC1, BLID, BLOC1S3, BLZF1, BLZF2P, BMP1, BMPR2, BMS1, BMS1P10, BMS1P11, BMS1P16, BMS1P17, BMS1P9, BNC1, BNC2,
BNIP3P28, BNIP3P37, BOLA2P2, BRAFP1, BRD3, BROX, BSND, BTBD19, BTF3L4, BZW1, C1GALT1, C1GALT1C1, C2CD4A, C2orf92, C4BPA, C4BPB, C8orf34, CA5A, CA5B, CA6, CABP4, CACNA1S, CACNG1, CACUL1, CADM3,
CAGE1, CALD1, CALM2, CALU, CAMK2D, CAMK2N1, CAMSAP2, CAP2, CAPN12, CAPN2, CAPZA1, CAPZA2, CARM1LP, CASP3, CASQ2, CAST, CATSPERB, CAV1, CAV2, CAV3, CAVIN1, CAVIN2, CAVIN3, CAVIN4, CBR4,
CCBE1, CCDC122, CCDC138, CCDC144A, CCDC144BP, CCDC160, CCDC167, CCDC169, CCDC180, CCDC38, CCDC43, CCDC8, CCDC80, CCDC81, CCDC83, CCDC90B, CCL22, CCL28, CCN1, CCN2, CCN5, CCNB3P1, CCNC, CCND1, CCNH,
CCT2, CCT6A, CD109, CD300LD, CD320, CD44, CD59, CD63, CD82, CDC123, CDC20B, CDC26, CDC42, CDC42BPA, CDC42EP1, CDC42EP2, CDC42EP3, CDH11, CDH13, CDH15, CDH2, CDH7, CDK2AP1, CDK5RAP2, CDK6,
CDKL1, CDKN1A, CDKN2A, CDR2L, CDV3, CELA3B, CEMIP, CENPBD2P, CENPI, CENPM, CEP112, CEP126, CEP162, CEP57L1, CEP89, CERS5, CFAP206, CFAP221, CFAP69, CFAP70, CFAP74, CFAP97, CFH, CFL1P1, CFL2,
CFTR, CGA, CHAF1B, CHCHD5, CHD9, CHIC2, CHMP3, CHMP5, CHN1, CHORDC1, CHP2, CHRM5, CHRNA1, CHRNB1, CHRNB4, CHRND, CHRNG, CHST3, CHURC1-FNTB, CIAO2B, CKAP2, CKAP4, CLEC4C, CLIC2, CLIC4,
CLLU1, CLMP, CLNK, CLPS, CLUL1, CMKLR1, CMKLR2, CNEP1R1, CNGB1, CNGB3, CNIH1, CNIH4, CNN2, CNN3, CNOT9, CNP, CNTNAP3B, CNTNAP5, COA3, COA4, COA8, COL11A1, COL12A1, COL1A1, COL1A2,
COL3A1, COL4A1, COL4A2, COL5A1, COL5A2, COL6A1, COL6A3, COL8A1, COLEC11, COLGALT1, COMMD1, COMMD10, COMMD3, COMMD8, COMT, COPB1, COPB2, COPS2, COPS4, COPS6, COPS8, COPS9, CORIN, CORO1C, COX6A2,
CPA4, CPAMD8, CPED1, CPLX4, CPPED1, CPT1C, CRACR2A, CREB3L1, CREB3L2, CREB5, CRIM1, CRIP2, CRIPT, CRISPLD2, CRK, CRLF1, CRYAB, CRYBB2, CRYBB2P1, CRYZL1, CSNK1A1, CSNK2A1, CSNK2A2, CSRP2, CST6,
CSTF1, CSTPP1, CTBP1, CTCFL, CTNNA1, CTNNAL1, CTNNB1, CTPS1, CTTN, CTTNBP2NL, CXXC5, CYBRD1, CYP17A1, CYP1A2, CYP20A1, CYP27C1, CYP2B7P, CYP46A1, CYP4F11, CYP4F3, CYP4F8, CYP51A1, DAB2, DAD1, DBI,
DBT, DCAF13, DCBLD1, DCBLD2, DCDC1, DCHS2, DCLK1, DCN, DCUN1D1, DCUN1D4, DDAH1, DDR2, DDX10, DDX47, DDX50P1, DECR1, DEDD, DENND2B, DENND2C, DEPDC7, DERA, DERL2, DES, DET1, DFFA,
DGKB, DGKH, DGKI, DGUOK, DHDDS, DIAPH3, DIPK2A, DKK1, DLC1, DLD, DLG1, DLG5, DLX3, DMBT1L1, DMBX1, DMC1, DMD, DNAJA2, DNAJB13, DNAJB4, DNAJB7, DNAJC15, DNAJC16, DNAJC22, DNAJC24,
DNAJC3, DNASE1L3, DOCK1, DOCK5, DOCK6, DPH3, DPH6, DPPA3, DPY19L1P1, DPY30, DPYSL2, DRAM1, DRC3, DRC9, DRG1, DSE, DSEL, DSG3, DSP, DST, DSTN, DTD1, DTWD1, DUSP13B, DUSP19,
DUXAP7, DUXAP9, DYNAP, DYNC1I2, DYNC1LI2, DYNC2H1, DYNLL1, DYNLT1, DYNLT3, DYRK4, DZIP1, EAF1, EBF3, EBP, ECHS1, ECI2, ECM1, EDA2R, EDEM1, EEA1, EEF1A1P5, EEF1A1P6, EEF1AKMT1, EEF1E1, EFCAB3,
EFCAB5, EFCAB6, EFEMP1, EFEMP2, EFHC1, EFNA5, EGFLAM, EGFR, EGLN3P1, EGR1, EHD2, EIF1AD, EIF2B2, EIF2S1, EIF2S2, EIF2S3, EIF3CL, EIF3I, EIF3M, EIF4E, EIF4E2, EIF4EP1, EIF4G3, EIF5A2, EIF5AP2,
EIF5B, EIF6, ELK3, ELL2, ELMOD1, ELN, ELOA, ELOB, ELOVL6, EML1, EML6, EMP1, EMP2, EMP3, EN1, ENAH, ENPP1, ENPP6, EPB41L2, EPG5, EPHA2, EPPIN, EPRS1, EPS8, ERBIN,
ERCC1, ERGIC2, ERLIN2, ERN2, ERO1A, ERRFI1, ERVW-1, ESCO2, ESD, ESF1, ESR2, ETHE1, ETV4, ETV5, EVA1A, EVI5, EXOC3L2, EXOG, EXOSC5, EXOSC6, EXTL2, EYA1, EYA3, EYA4, EYS,
F13A1, F2RL3, FABP3, FADS3, FADS6, FAM106A, FAM110B, FAM111B, FAM114A1, FAM133CP, FAM151B, FAM153B, FAM163A, FAM169BP, FAM171B, FAM180A, FAM180B, FAM204A, FAM227A, FAM229B, FAM76A, FAP, FARSB, FAT1, FBLIM1,
FBLN1, FBLN5, FBN1, FBN2, FBXO15, FBXO16, FBXO24, FBXO32, FBXO36, FBXO40, FBXO48, FCRL2, FCRL4, FCRL5, FDPS, FER, FER1L5, FERMT2, FEZ2, FGD4, FGF1, FGF14, FGF2, FGF5, FGF8,
FHL2, FILIP1L, FITM1, FKBP10, FKBP14, FKBP7, FKBP9, FKBP9P1, FKTN, FLNC, FLRT2, FMO5, FMO6P, FN1, FNDC3B, FNDC5, FNIP1, FOLR1, FOSL1, FOSL2, FOXC2, FOXL2NB, FOXO3, FOXP1, FRG1CP,
FRG1HP, FRMD6, FRMD8, FRS2, FSIP2, FSTL1, FTLP6, FTSJ1, FUT1, FXR1, G6PC1, G6PC3, GADL1, GAGE1, GALNT1, GALNT5, GALNTL5, GALR1, GAMT, GAN, GAPDH, GARS1, GASK1B, GBE1, GBP1,
GBP3, GCNT3, GCSAML, GDF5-AS1, GDF6, GFPT2, GFRA1, GGNBP1, GGT5, GLG1, GLIPR1, GLIPR1L2, GLIPR2, GLIS1, GLO1, GLRA1, GLRA3, GLRX, GLRX2, GLRX3, GLS, GLTP, GNAI3, GNB4, GNG10,
GNG11, GNG12, GNG5, GNPNAT1, GNRHR2, GOLGA3, GOLGA6L1, GOLIM4, GOLT1B, GP2, GPATCH2, GPATCH4, GPC1, GPC6, GPI, GPLD1, GPR137C, GPR176, GPR22, GPR4, GPR83, GPR85, GPRC5A, GPX6, GPX8,
GRAMD2B, GREM1, GRHPR, GRIA1, GRM7, GRPEL1, GSG1, GSTA4, GSTM3, GSTP1, GSTT1, GSTT4, GTF2A2, GTF2F2, GTF2H5, GTF2IP7, GTF2IRD2P1, GTF3C6, GTPBP4, GTPBP8, GXYLT2, GYG2P1, H2BC15, H4C3, HACD1,
HACE1, HADHB, HAMP, HAP1, HAS2, HAX1, HBS1L, HCAR1, HDDC2, HDLBP, HEATR5A, HEG1, HERC2P5, HERC2P8, HERC4, HERPUD1, HES1, HES2, HEYL, HHIP, HIBADH, HIF1A, HIGD1A, HIKESHI, HIPK3,
HLA-L, HLCS, HMGA2, HMGB1P21, HMGCS1, HMGN1P10, HNMT, HNRNPA1P3, HNRNPH1, HOXA10, HOXA3, HOXB7, HOXC10, HOXC11, HOXC13, HOXC6, HOXC8, HOXC9, HRC, HRCT1, HS3ST5, HSBP1, HSD17B2, HSD17B7, HSPB2,
HSPB3, HSPE1-MOB4, HSPE1P27, HSPG2, HTN1, HTN3, HTR3B, HTRA1, HTRA4, HUNK, HYCC1, HYKK, IAH1, IARS1, IARS2P1, IBTK, ID3, IER3IP1, IFI16, IFI27L2, IFITM2, IFITM3, IFNW1, IFT22, IFT38,
IFT43, IFT88, IGDCC4, IGF2, IGF2BP1, IGF2BP2, IGF2BP3, IGFBP3, IGFBP4, IGFBP6, IGFL2, IGFL4, IL21R, IL32, IL6ST, ILF2, ILK, INHBA, INO80C, INPP4B, INSL4, INSL6, INSR, INTS12, INTU,
IP6K3, IQCF3, IQGAP1, IRS1, IRX3, ITCH, ITGA10, ITGA11, ITGA3, ITGA5, ITGA7, ITGAE, ITGAV, ITGB1, ITGB1BP1, ITGB1P1, ITGB5, ITGB6, ITGBL1, ITPA, ITPRIPL2, IYD, IZUMO2, JAM3, JKAMP,
JPH2, JPT1, KANK2, KCNA7, KCNB1, KCNE1, KCNE4, KCNH1, KCNJ14, KCNJ6, KCNK2, KCNK3, KCNV1, KCTD1, KCTD19, KDELR2, KDELR3, KGD4, KIAA0825, KIAA1549, KIAA1755, KIF6, KIN, KIR3DX1, KIRREL1,
KLC3, KLF5, KLF7, KLF8, KLHL30, KLHL40, KLHL41, KLKP1, KMT5A, KPNA4, KPNA6, KRCC1, KRT17P5, KRT17P7, KRT7, KRT80, KRTAP1-1, KRTAP1-5, L3HYPDH, LAD1, LAMA2, LAMB1, LAMB2, LAMC1, LAMP2,
LAMTOR2, LANCL3, LARP4B, LARP6, LARS1, LATS2, LCLAT1, LCN15, LDB3, LDHA, LDHB, LDLRAD1, LDLRAD2, LECT2, LEPR, LETM1, LGALS1, LGALS3, LGALS3BP, LGSN, LHFPL5, LHFPL6, LIF, LIMA1, LIMS1,
LIMS3, LIMS4, LIN7C, LINC00598, LINC00680, LIX1L, LLPH, LMAN1, LMCD1, LMNA, LMO7, LMO7DN, LNPK, LOX, LOXL1, LOXL2, LPAL2, LPAR1, LPIN3, LRP1, LRRC17, LRRC37A5P, LRRC74B, LRRC74BNL, LRRC75A,
LRRC8A, LSM1, LSM12, LSM3, LSP1, LTBP1, LTBP2, LUM, LUZP1, LYL1, LYPD6B, LYRM1, LYRM4, LYSMD1, LZTS1, MAB21L1, MAB21L3, MACF1, MACROD2, MAGEB10, MAGED1, MAGOH3P, MAGOHB, MAK16, MAP1A,
MAP1B, MAP3K15, MAP3K7CL, MAP4, MAP4K4, MAP7D3, MAPDA, MAPK1IP1L, MAPK6, MARCHF3, MARCKS, MARCKSL1P2, MAS1, MBOAT2, MCF2L2, MCFD2, MCHR2, MCMDC2, MCOLN3, MCTS1, MDM2, MDS2, MEAK7, MED21, MED31,
MEDAG, MEF2C, MEGF10, MEIOC, MET, METTL15, METTL21EP, MEX3D, MFAP5, MFN1, MGAT4C, MGAT4EP, MGLL, MIDEAS, MIEN1, MIER1, MIMS1, MISFA, MIXL1, MKRN9P, MLLT11, MLPH, MMADHC, MME, MMP2,
MNAT1, MOB1A, MOBP, MOCOS, MOCS2, MOGAT3, MOK, MORF4L1, MORF4L2, MORN2, MOSPD2, MPP4, MRAP, MRAS, MRC2, MRLN, MRPL13, MRPL14, MRPL15, MRPL17, MRPL19, MRPL22, MRPL27, MRPL32, MRPL33,
MRPL36, MRPL40, MRPL45, MRPL47, MRPL50, MRPL51, MRPL58, MRPS10, MRPS17, MRPS18A, MRPS18B, MRPS18C, MRPS24, MRPS28, MRPS6, MRRF, MS4A10, MSC, MSMO1, MSRB3, MSTN, MT1A, MT1E, MT1L, MT1M,
MT2A, MT2P1, MTAP, MTCH2, MTCO1P25, MTHFD1L, MTHFD2, MTHFD2P1, MTLN, MTND1P10, MTND4P30, MTPAP, MTRNR2L12, MUC15, MUSK, MXRA7, MXRA8, MYBPH, MYCBPAP, MYF6, MYH1, MYH2, MYH3, MYH7, MYH8,
MYL1, MYL11, MYL12A, MYL12B, MYL4, MYL6, MYL6B, MYL9, MYLK, MYLK3, MYMK, MYO15A, MYO18B, MYO1B, MYO1C, MYO1E, MYO6, MYOD1, MYOF, MYOG, MYOM3, MYOZ2, MYPN, NAA10, NAA15,
NAA20, NAA25, NAA38, NAALADL2, NADK2, NALCN, NANOG, NANOGNB, NANS, NAP1L1, NAV1, NAV2, NAV3, NBDY, NBEAL1, NBPF10, NBPF14, NBPF15, NBPF19, NBPF20, NBPF25P, NBPF26, NBPF9, NCAM1, NCK1,
NCKAP1, NCMAP, NDE1P2, NDFIP2, NDUFA1, NDUFAF2, NDUFB3, NDUFB6, NDUFC2-KCTD14, NDUFS4, NDUFS5, NDUFV2, NEB, NECTIN3, NECTIN4, NEDD8, NEGR1, NEK1, NES, NEXN, NF2, NFE2L2, NFIA, NFIB, NFIC,
NFKBIZ, NGFR, NHP2, NHSL1, NID1, NID2, NIP7, NIPSNAP3A, NIT2, NLRP10, NLRP11, NLRP8, NME1, NME2, NME7, NNMT, NOC3L, NOCT, NOL8, NOP10, NOP16, NOTCH2, NOTCH2NLA, NOTCH3, NOTO,
NOX4, NPAP1, NPFFR1, NPHP1, NPM1P34, NPNT, NPR3, NPTX2, NQO1, NR2F2, NREP, NRG1, NRP1, NSMCE2, NSRP1, NT5DC3, NT5E, NTM, NTMT1, NUAK1, NUCLEOLINP1, NUDT6, NUDT9, NUGGC, NUP37,
NUP43, NUPR1, NUTF2, NWD1, NXNL2, OAT, OGFOD1, OLA1, OLA1P3, OLFML2A, OLFML2B, OLFML3, ONECUT3, OPN1SW, OPRD1, OPRM1, OR10V3P, OR7A19P, OR7A5, OR7D2, ORC5, OSBPL10, OSMR, OST4, OSTC,
OTUD6A, OTUD7B, OXTR, P2RX3, P2RX5-TAX1BP3, P2RX6P, P3H2, P3H4, P4HA1, P4HA2, PABPC1P11, PAFAH1B2, PAK1IP1, PALLD, PALM2AKAP2, PALMD, PALS1, PAPSS1, PAQR5, PAQR7, PARD3, PARD3B, PARK7, PARVA, PARVB,
PATE4, PBDC1, PBOV1, PCBD2, PCDH18, PCDH19, PCDH9, PCDHA4, PCDHB1, PCDHB11, PCDHGA1, PCDHGA6, PCDHGA8, PCDHGC3, PCYOX1, PDCD1LG2, PDCD5, PDCL3, PDE11A, PDE4DIP, PDE6A, PDE7B, PDGFA, PDGFC, PDHB,
PDLIM2, PDLIM3, PDLIM4, PDLIM5, PDLIM7, PDXDC2P, PDZD11, PDZD7, PEA15, PEDS1, PES1P2, PFDN1, PFDN4, PFN2, PGBD2, PGBD4, PGD, PGGT1B, PGM3, PGM5P2, PHACTR2, PHAX, PHLDA1, PHLDA2, PHLDA3,
PHLDB2, PHPT1, PIGF, PIGK, PIN4, PINLYP, PIP4K2A, PIR, PITPNB, PITX2, PKD1L2, PKD2, PKNOX2, PKP1, PLA2G2D, PLA2G4D, PLA2R1, PLAAT3, PLAT, PLAU, PLAUR, PLCB3, PLCB4, PLCZ1, PLEKHA4,
PLEKHA6, PLEKHH2, PLIN3, PLIN5, PLK2, PLOD1, PLOD2, PLP2, PLPP3, PLRG1, PLS3, PMCHL1, PMM1, PMM2, PMP22, PNLIPRP1, PNPLA3, PNPO, PODNL1, POFUT3, POGLUT1, POGLUT3, POLR1G, POLR2F, POLR2I,
POLR2J, POLR2L, POMP, PON2, POPDC1, POPDC3, POSTN, POTEC, POTEH, POU5F2, PPFIBP1, PPIAP21, PPIB, PPIC, PPIL4, PPME1, PPP1CB, PPP1R14B, PPP1R36, PPP1R42, PPP2R3A, PPP2R5E, PPP3CA, PPP5D1P, PPP6R3,
PRAMEF1, PRDM14, PRDM5, PRDX1, PRDX4, PRDX5, PRDX6, PRELID3A, PRELID3B, PRICKLE1, PRICKLE2, PRKAG3, PRKD1, PRR11, PRR16, PRR34, PRR5-ARHGAP8, PRRX1, PRSS23, PRSS27, PRUNE2, PRXL2C, PSAT1, PSMA1, PSMA2,
PSMA3, PSMA4, PSMA5, PSMB1, PSMB2, PSMB3, PSMB4, PSMB5, PSMB6, PSMB7, PSMC1P1, PSMC2, PSMC4, PSMC6, PSMD1, PSMD11, PSMD12, PSMD14, PSMD8, PSMG2, PSPH, PSPHP1, PTCHD1, PTCHD4, PTEN,
PTGR1, PTK2, PTPN12, PTPN14, PTPN21, PTPN3, PTPRG, PTPRK, PTPRQ, PTRH1, PTRH2, PTRHD1, PTX3, PUM3, PUS7L, PWP1, PXDC1, PXDN, PXN, PXYLP1, PYCR1, PYGB, PYGL, QKI, R3HDM2,
RAB13, RAB18, RAB21, RAB22A, RAB30, RAB33B, RAB34, RAB3B, RAB3GAP1, RABAC1, RABEPK, RACK1, RAD51C, RAET1K, RAI14, RAMP1, RAN, RANBP17, RAP1GDS1, RAP2B, RAP2C, RAPH1, RAPSN, RARS1, RARS2,
RASA1, RASAL2, RASSF4, RBFOX2, RBM17P1, RBM24, RBM3, RBMS1, RBMS3, RBPJ, RCN3, RD3, RDH16, RDH5, RDX, RECK, RECQL, REEP3, REEP5, REST, REV3L, REXO1L1P, REXO2, RFTN1P1, RGMB,
RGPD5, RGR, RGS13, RGS22, RGS4, RGSL1, RHOA, RHOBTB3, RHOC, RHOJ, RIN2, RIPPLY3, RNASEH1, RND3, RNF181, RNF217, RNF222, RNF7, RNY4P13, RO60, ROCK2, ROMO1, ROR1, ROS1, RPEP1,
RPF2, RPGRIP1L, RPL15, RPL15P3, RPL17P50, RPL18A, RPL21P122, RPL21P134, RPL21P135, RPL21P28, RPL22L1, RPL23, RPL26L1, RPL27, RPL3, RPL35AP23, RPL36AP41, RPL3L, RPL3P2, RPL41, RPL7P1, RPL9P16, RPL9P32, RPL9P8, RPLP1P13,
RPP30, RPS14P4, RPS18, RPS20P20, RPS27L, RPS28P7, RPS2P45, RPS3, RPS4XP5, RPS6KA2, RPS6P20, RPSAP12, RRAS2, RRP15, RSPRY1, RSU1, RTKN2, RTN4, RTTN, RUFY2, RUNX1, RUNX2, RWDD2B, RYK, S100A10,
S100A11, S100A13, S100A16, S100A2, S100A4, S100A6, S1PR3, SACS, SAMD4A, SAMD5, SAMD8, SANBR, SAR1A, SAR1B, SARNP, SARS1, SATB2, SBDS, SBDSP1, SBNO1, SC5D, SCFD1, SCHIP1, SCIN, SCN1A,
SCN3B, SCN5A, SCN8A, SCN9A, SCRG1, SCUBE3, SDAD1, SDC4, SDF2, SDHB, SDHD, SEC13, SEC14L2, SEC14L6, SEC22A, SEC22B, SEC23A, SEC24D, SEC31A, SEC61B, SEC61G, SEL1L, SELENOM, SELENOS, SELENOT,
SELENOW, SEMA3C, SENP5, SEPTIN10, SEPTIN11, SEPTIN7, SEPTIN7P3, SEPTIN7P7, SERAC1, SERF1A, SERF1B, SERINC2, SERINC5, SERPINA10, SERPINB5, SERPINE1, SERPINE2, SERPINF1, SERPINH1, SET, SETD7, SF3B5, SF3B6, SFRP4, SFT2D3,
SFXN2, SGCA, SGCB, SGCD, SGCE, SGMS2, SGPL1, SH2D6, SH3BGRL3, SH3D19, SH3GL1, SH3RF1, SHC1, SHC4, SHCBP1, SHD, SHISA2, SHISA9, SIM1, SIM2, SIX1, SIX2, SIX4, SKA1, SKA2,
SKIC3, SKIL, SKP1, SKP2, SLC12A2, SLC14A1, SLC14A2, SLC16A1, SLC1A5, SLC1A6, SLC20A1, SLC22A25, SLC24A2, SLC25A21, SLC25A5, SLC25A6P3, SLC26A2, SLC2A10, SLC30A2, SLC30A3, SLC30A4, SLC30A7, SLC31A1, SLC34A2, SLC35D4,
SLC35F2, SLC35F5, SLC36A3, SLC38A2, SLC38A4, SLC38A6, SLC39A10, SLC39A11, SLC39A9, SLC47A2, SLC52A1, SLC66A1LP, SLC7A11, SLC7A14, SLC8A1, SLC9A4, SLF2, SLFN12L, SLFN5, SLIRP, SLX4IP, SMAD2, SMAD3, SMAD5, SMAGP,
SMC6, SMIM11B, SMIM20, SMIM26, SMIM30, SMPX, SMU1, SMURF2, SMYD1, SNAI2, SNAPC1, SNAPIN, SNRPD2, SNRPG, SNTB2, SNX24, SNX6, SNX7, SORBS2, SORT1, SOX11, SOX7, SP140L, SPA17, SPACA3,
SPAG4, SPARC, SPATA1, SPATA17, SPATA21, SPATA33, SPATA4, SPATA6L, SPATS2, SPATS2L, SPC24, SPC25, SPCS1, SPIB, SPINK9, SPIRE1, SPMIP11, SPOCD1, SPOCK1, SPRYD7, SPTBN1, SPTLC3, SRGAP1, SRGAP2, SRGAP2B,
SRGAP2C, SRP14, SRP19, SRP72, SRP9, SRPRB, SRPX, SRPX2, SRR, SRSF3, SRSF6, SSB, SSBP1, SSH1, SSPN, SSR2, SSR3, SSR4, SSX1, ST13P19, ST8SIA5, STAM2, STARD13, STAT2, STAU1,
STC2, STK17B, STK3, STK31, STKLD1, STMN1, STRA6, STRAP, STRC, STRN3, STT3A, STX2, STX8, STXBP4, STXBP5, SUCLA2, SUGCT, SUGT1, SULF1, SULT1C5P, SULT2A1, SUMO1, SUMO2P14, SUSD5, SYAP1,
SYCP1, SYDE1, SYNC, SYNCRIP, SYNE1, SYNJ2, SYNJ2BP, SYNPO2, SYNPO2L, SYTL2, TAC4, TACC2, TAF12, TAF13, TAF1L, TAF9, TAGLN, TAMM41, TANC2, TARS1, TAX1BP1, TAX1BP3, TBC1D12, TBC1D19, TBC1D23,
TBC1D24, TBL1XR1, TBX1, TBX15, TCAF1, TCAM1P, TCEAL4, TCEAL7, TCEAL8, TCEAL9, TCERG1, TCF23, TCF4, TCF7L1, TCF7L2, TCTN2, TDG, TEAD1, TEAD3, TEAD4, TECRL, TENM3, TFAP4, TFPI, TGFB1I1,
TGFB2, TGFBI, TGFBR1, TGFBR2, TGIF1, TGM5, THAP12P9, THAP5, THBS1, THG1L, THOC7, THRAP3, THSD1, THSD4, THUMPD1, TIAM2, TIGAR, TIGD1, TIMM10, TIMM13, TIMM17A, TIMM23, TIMM8B, TIMMDC1, TIMP1,
TIMP2, TIMP3, TIPARP, TIPE3, TJP1, TLCD2, TLE4, TLL2, TLN2, TM2D1, TMA16, TMC2, TMED4, TMEFF2, TMEM105, TMEM108, TMEM11, TMEM126A, TMEM14C, TMEM169, TMEM171, TMEM179B, TMEM208, TMEM209, TMEM210,
TMEM212, TMEM213, TMEM232, TMEM233, TMEM236, TMEM237, TMEM256-PLSCR3, TMEM263, TMEM267, TMEM33, TMEM35B, TMEM39A, TMEM40, TMEM41B, TMEM47, TMEM50A, TMEM78, TMEM98, TMIGD2, TMPRSS11B, TMPRSS11BNL, TMPRSS4, TMPRSS7, TMSB10, TMSB10P1,
TMSB15B, TMSB4XP2, TMT1B, TMTC1, TMTC3, TMX3, TNFRSF12A, TNFRSF19, TNFRSF9, TNFSF4, TNNC1, TNNC2, TNNI1, TNNT1, TNNT2, TNNT3, TNRC6B, TNS1, TNS3, TNS4, TOB1, TOGARAM2, TOM1L1, TOMM22, TOMM5,
TOR1AIP2, TP53, TP53I3, TPD52L1, TPH2, TPI1, TPM1, TPM2, TPM4, TPRXL, TPTEP1, TRA2A, TRAK2, TRAM2, TRAPPC2, TRAPPC2L, TRAPPC3L, TRIAP1, TRIM16, TRIM16L, TRIM5, TRIM55, TRIM59, TRIM72, TRIO,
TRIP11, TRMT10C, TRMT44, TRNT1, TRPA1, TRPM1, TRPT1, TRPV3, TSC1, TSC22D2, TSGA13, TSLIG1, TSLIG3A, TSPAN10, TSPAN19, TSPAN6, TSPO, TSPYL1, TTC1, TTC39C, TTC4P1, TTN, TTPA, TUBA1A, TUBA1C,
TUBB, TUBB3, TUBB6, TUBG1, TUBGCP5, TUFT1, TULP1, TULP3, TULP4, TVP23B, TWF1, TWIST1, TXLNA, TXN, TXNDC17, TXNDC9, TXNP6, TXNRD1, TYR, UACA, UAP1, UBA3, UBA6, UBASH3B, UBE2B,
UBE2D4, UBE2E2, UBE2G1, UBE2V1, UBE2V1P2, UBE2V2, UBE2W, UBE4A, UCHL3, UCK2, UEVLD, UFL1, UFSP2, UGCG, UGDH, UGGT2, UHRF1, ULBP1, ULBP2, UMPS, UNC13C, UNC45B, UQCC2, UQCRC1, USO1,
USP22, USP29, USP32P1, USP40, USP46, USP53, USP9YP21, UTP11, UTP20, VAMP3, VAMP5, VASH2, VCAN, VCL, VDAC1, VEGFC, VGLL2, VGLL3, VKORC1, VN1R1, VPS25, VPS26BP1, VRTN, VSIG10, VSTM4,
VTA1, VWA5B1, WARS1, WASHC3, WBP1L, WDR12, WDR3, WDR41, WDR43, WDR55, WDR83OS, WDR89, WDR93, WEE1, WFDC1, WNT2B, WNT3, WNT5A, WNT5B, WRN, WSB2, WWC2, WWTR1, XIRP1, XKR5,
XPNPEP3, XRCC2, XRRA1, XYLT2, YAE1, YAP1, YES1, YIPF5, YWHAE, YWHAQP5, YWHAQP6, ZBED11, ZBTB20, ZBTB38, ZBTB41, ZBTB43, ZBTB8B, ZC3H11D, ZC3H4, ZCCHC9, ZDHHC15, ZEB1, ZEB2, ZFAND6, ZFHX3,
ZFHX4, ZFP42, ZFX, ZMAT3, ZNF101P2, ZNF124, ZNF19, ZNF233, ZNF28, ZNF284, ZNF286A, ZNF286B, ZNF37A, ZNF382, ZNF385D, ZNF442, ZNF451, ZNF471, ZNF486, ZNF490, ZNF518B, ZNF555, ZNF556, ZNF557, ZNF568,
ZNF570, ZNF621, ZNF684, ZNF705G, ZNF714, ZNF716, ZNF736P9Y, ZNF774, ZNF780A, ZNF812P, ZNF880, ZNF969P, ZNG1C, ZSCAN4, ZSWIM6, ZYX
